# SET domain binding

Organism: Mus musculus
Source: Gene Ontology annotations
Aspect: molecular function
Evidence codes: IPI physical interaction

Binding to a SET domain of a protein. SET domains are named after three Drosophila proteins that contain this domain: Su(var), E(z) and trithorax. SET domains are associated with histone lysine methylation.

Genes annotated directly (1):
- Wiz (widely-interspaced zinc finger motifs): enables, IPI with Ehmt1 PMID:16702210; IPI with UniProtKB:Q96KQ7 PMID:16702210; IPI with Ehmt2 PMID:16702210

Identifier: GO:0070984
Synonyms: SET binding
Parent terms: is a protein domain specific binding
